positive regulation of adherens junction organization
Sus scrofa, Gene Ontology annotations

Any process that activates or increases the frequency, rate or extent of adherens junction organization.

Identifier: GO:1903393
Synonyms: positive regulation of adherens junction assembly and maintenance; positive regulation of adherens junction organisation; up regulation of adherens junction assembly and maintenance; up regulation of adherens junction organisation; up regulation of adherens junction organization; up-regulation of adherens junction assembly and maintenance
Parent terms: is a positive regulation of cellular component organization; is a regulation of adherens junction organization
Regulates: positively regulates adherens junction organization
Aspect: biological process
Evidence codes: IBA biological aspect of ancestor; IEA electronic annotation

Genes annotated directly (2):
- ADD1 (adducin 1): involved in, IBA
- PTPN23 (protein tyrosine phosphatase non-receptor type 23): involved in, IEA
